# Diabetes Mellitus, Non-Insulin-Dependent

Organism: Homo sapiens
Source: DisGeNET, all sources
Class: Disease or Syndrome

Score 0.3 or more (260):
HNF4A, PAX4, PPP1R3A, AKT2, GCK, IRS1, KCNJ11, HNF1A, NEUROD1, SLC2A4, HNF1B, ADCY5, HMGA1, INS, INSR, PDX1, ENPP1, PPARG, SLC2A2, ABCC8, TCF7L2, TGFB1, WFS1, IRS2, CAPN10,
CDKAL1, LIPC, BCL2, MAPK8IP1, EDN1, EDNRA, HMOX1, HP, ICAM1, LEP, LEPR, NOS3, TNF, UCP2, ADIPOQ, PPARGC1A, SIRT1, TNFRSF1A, NOS2, KL, CPT1A, SNAP25, ATP2A2, EDNRB, GCGR,
GCKR, GLP1R, KCNQ1, MTNR1B, PTPN1, IGF2BP2, RETN, FTO, SLC30A8, GLIS3, JAZF1, THADA, HMG20A, NOTCH2, PROX1, GPD2, UBE2E2, KCNK16, AP3S2, MAEA, GRB14, PEPD, CMIP, CCND2, ITGA1,
PAM, DGKD, PSMD6, PLEKHA1, ZFAND3, NFATC2, KSR2, BRAF, CAT, CYBA, ETS1, FBN1, GCG, GNB3, GP2, GSTM1, HHEX, IAPP, IDE, IGF2, IL13RA1, INPPL1, LPL, PPARA, MOK,
RNF6, SCTR, SHBG, ST6GAL1, SLC1A2, SLC2A1, SOD1, SOD2, SREBF1, VPS26A, CNKSR2, JADE2, AUTS2, EPC2, FGF21, FAM234A, USP48, ZNF257, KLF14, MIR126, MIR375, CASP3, GIPR, TNFRSF1B, MT-ND1,
OGG1, SFRP4, AR, EGFR, GPX1, NFKB1, ADAMTS9, MIR27A, HBA1, MT-CO2, PCSK2, PRKCB, MIR144, MIR192, TIMP1, ATF3, SLC22A3, TMEM18, C2CD4A, MIR221, C3, C2CD4B, FAS, ATP2A3, CBS,
HK1, RELA, MIR130B, MIR222, CISD2, MIR423, MIR483, ECE1, HLA-DRB5, PAX6, ITLN1, CCDC92, MIR10B, MIR140, MIR142, MIR200A, MIR203A, MIR204, MIR214, MIR30A, MIR98, MIR377, ADRA2A, AGER, AKT1,
AVP, BCL2L1, BHMT, CASP8, CD36, CDO1, CCR5, CYP1A2, MTOR, GH1, GIP, GPT, HIF1A, HPX, HSD11B1, ID1, IGF1, IL6, SMAD5, MAT1A, MMP9, NFE2L2, NKX6-1, NUCB2, SERPINE1,
PCK1, PCSK1, SERPINF1, PPARD, PRKAA1, MAPK1, MAPK8, RARRES2, RBP4, S100A6, CCL2, UCP3, SOCS3, BCL2L11, MRAS, ZC3HC1, NUS1, SMIM43, KCNU1, MIRLET7D, MIR125B1, MIR127, MIR141, MIR181C, MIR195,
MIR205, MIR215, MIR17HG, MIR151A, MIR335, MIR339, MIR409, MIR485, MIR432, MIR487B, MIR33B, MIR532, MIR628, MIR92B, MIR744, MIR885, MIR939, MIR1249, MIR1296, MIR1307, MIR1306, MIR1228, MIR1226, MIR1260A, MIR1301,
MIR1908, MIR2116, MIR3173, MIR1260B, MIR4516, MIR4482, MIR7704, MIR8061, MIR6741, MIR6803

Score 0.1 to 0.3 (697):
G6PC1 NR3C1 GSK3B PTGS2 CCN2 IGF1R REG3A PIK3R1 CALCA HMGCR MMP3 NPPB MAPK3 MAFA BAX CD38 MMP1 PC BECN1 ABCG2 SERPINA12 CRTC2 AGTR2 HTR2C PRKN
PRKCZ PTGDS TRPC1 MADD ARRB2 DCX DEFB1 DNMT1 LNPEP SMAD4 MIF TRPC6 AOC3 AGRP CCKAR CYP2E1 FOXM1 GJA1 MTNR1A NFE2L1 NOS1 PLAT PLN PPP1R3C PRKCE
MAPK9 SLC9A1 SRD5A1 TGFBR2 THBD NOG NR1D1 CARTPT DNM1L CYB5R4 UGT1A6 UGT1A1 AANAT AK1 ALDOB PHOX2A ASIP ATP2A1 ATP5F1B BAD CALM1 CASP7 CDKN2B ABCC2 COL3A1
CRHR1 MAPK14 CTF1 CYP11A1 DAG1 EPAS1 F7 HSD3B1 HSD17B3 KCNMB1 LMNA MC4R MKI67 MPST MT-CYB MTR OXCT1 PPP2CA PRKCI SCN1B SRC STAR TSPAN8 BEST1 KLF11
EIF3F FEM1B ACOT2 NCOA6 SDF2L1 CCHCR1 PNPLA3 MAP1LC3A GPT2 GADD45GIP1 SLC16A11 ARX ANKRD23 CASP12 HLA-DQB1 SLC12A3 ATF6 CAMK1D CDKN2B-AS1 CTNNB1 ALMS1 NEUROG3 ARAP1 ANK1 ATM
UMOD CDC123 ABO CYP19A1 DUSP9 GRK5 NOX4 CASR ELN KIF11 CUBN PTPN22 TM6SF2 ARL15 SRR TP53INP1 MAP2K7 TFAP2B HMGA2 GPR55 SCGN TMEM163 DNER AGMO AHR
ARG1 ALDH7A1 DGKB ACSL1 MT-ND5 POU5F1 PTPRD RBMS1 RFC2 RP9 TCF19 TH PROM1 PRC1 RASGRP1 FAF1 COBLL1 PRPF31 AHI1 ZMIZ1 UBE2Z ZRANB3 CTBP1-DT SLC26A9 HECTD4
LAMA1 INS-IGF2 ABCA4 ALK BCL9 CAMK2G CTBP1 CTRB1 RBPJ LIG4 MCM6 TRPM1 NRL OAS1 MASP1 PTPRN2 ROM1 RREB1 ATXN1 SGCD SGCG SSR1 TUB CLIP2 WRN
BAZ1B GLP2R STX8 SH2B3 MPHOSPH9 STUB1 TRDN CAMKK2 TSBP1 EHMT2 RBPJL CAMTA1 ADGRL3 MACF1 PRKAG2 GATAD2A FBXW7 POMGNT1 SUGP1 DHDDS PBX4 SPPL3 POC5 NDUFAF6 LINGO2
SLC16A13 TPCN2 TTLL6 SNHG17 ABCA1 ADA ADARB1 ADRA1A ADRA2B ADRB2 ADRB3 AGT AGTR1 AHSG ALB AKR1B1 ANPEP APOA1 APOB APOC3 APOE APP APRT ARL3 ASCL2
BBS2 BDNF BGLAP BLM BRS3 CA4 CAD CD59 CD81 CDK5 CDKN2A CETP CHUK CLCNKB CNGB1 CNGA1 CNR1 CPA1 CRP CRX CST3 CYP2C9 CYP21A2 DARS1 DBP
ACE DECR1 DPP4 DSPP CLN8 ESR1 EXT2 EYA2 FABP4 FABP2 FGF14 FOXO1 GABPA GABRA4 GABRG3 GAD1 GAD2 GOT2 FFAR1 GPR42 GSTP1 GSTT1 GTF2I GUCA1B HFE
HIVEP2 HK2 MNX1 HLA-DOB HLA-DRB1 HLA-DRB9 IDH3A IDH3B IFNG IL1A IL1B IL1RN IL4 CXCL8 IL10 IL17A IL18 IMPDH1 KCNQ3 LCN2 LIMK1 LPA LTA MAK MAP6
MBNL1 MCC MFAP1 MMP2 MOG MSH3 MT-CO1 MT-CO3 MTHFR MT-ND4 MT-ND6 MT-TE MT-TF MT-TH MT-TK MT-TL1 MT-TQ MT-TS1 MT-TS2 MT-TW NEK2 NFKBIL1 NPY NTRK2 NTRK3
TNFRSF11B PCSK6 PCNT PDE6A PDE6G PDE6B PEX10 PIK3CA PIK3CB PIK3CD PIK3CG PLCB3 PLCD1 PLG PRRX1 PON1 PPP2R2C PRIM2 PRKAA2 PRKAB1 RELN PYY PSMD9 PTGFRN PTH
PTH1R NECTIN2 RBP3 PRPH2 REG1A REN RFC1 RGR RGS7 RGS13 RHO RLBP1 RP1 RP2 RPGR RPE65 MRPL12 SAG ATXN2 ATXN7 SCD SELE SELP SI ST3GAL4
ST3GAL3 SLC5A1 SLC5A2 SLC22A1 SPP1 SSTR4 TCF7 MLX TGFBR3 TLR4 TNFAIP6 TP53 TULP1 UCP1 USH2A CLRN1 VCAM1 VDR VEGFA VSNL1 VWF XRCC4 ZIC1 ZSCAN20 FGF23
IFT88 NPRL3 OFD1 OASL PEA15 PABPC4 ALDH1A2 APLN MTMR3 MGAM SELENBP1 PRPF4 PRPF3 LPAR2 LRAT NRXN3 NRXN1 MED23 GDF15 GTF2IRD1 CLOCK CELSR1 WSCD2 DEPDC5 UBE3C
DOCK4 IFT140 RAPGEF5 DHX38 MTSS1 SFI1 MAGI2 FCHSD2 RHOBTB1 RBM19 USP3 FGF19 NR2E3 TSPAN3 FRY NAMPT TOPORS CALCOCO2 RAMP2 DLEU1 MERTK PRPF8 TXNIP YKT6 CXCR6
NFAT5 RAI1 PNPLA6 KCNQ1OT1 TRIOBP POLR3A NUDT6 MGLL CPEB3 NLGN1 RALY RAB3GAP1 SNRNP200 PALLD ZHX3 ZZEF1 CEP68 FBXL7 RPGRIP1L ARHGEF18 CRB1 ABCB10 ABCB9 ARL2BP AMACR
DIANPH PRPF6 FSCN2 SAMM50 ABI3BP PTPN23 OSBPL3 POLDIP2 GPSM1 IFT172 VPS33B TBL2 SND1 NSG1 FOXP1 PALD1 HPGDS PURG LRP12 FSCN3 SCAPER IMPG2 SOST ADIPOR1 ANGPTL4
ASB3 HSD17B12 GLRX5 SNX7 ANKFY1 PEX5L GHRL LRP1B PELO EXOC6 GIN1 CNTLN TXNL4B PINX1 SRBD1 DARS2 SBNO1 RCBTB1 SLC30A10 INTS8 MINDY1 SPATA7 UBAP2 ARHGAP15 KIZ
ANGPTL8 APOM KLHL7 TEX14 ANKH C1GALT1 ACKR3 PDSS2 ATP8B2 LRFN2 GPR158 STARD9 PITPNM2 UVSSA KIAA1549 SLC7A14 TRIB3 G6PC2 SINHCAF ACE2 SENP2 MRPS35 AGBL5 PIEZO2 XYLT1
KIF9 SEMA4A AKTIP YTHDC2 GDAP1L1 GCC1 ADIPOR2 ZNF408 EHMT1 THSD4 SCD5 CPED1 PCNX2 BICC1 SPHKAP TNKS2 ZNF34 SLC2A10 LRMDA CTTNBP2 ARL6 FAM161A ASCC2 CHCHD6 CNDP1
CCDC149 CCNQ CDHR1 REEP6 ZNF101 NLRP3 OSBPL1A OSBPL7 APOA5 TTC8 CYB5D2 TTC39C EDARADD CHMP4B ZNF513 ARL9 SLC9B2 PPARGC1B SDHAF4 UNC5D HGSNAT MAGEC3 GPR119 ZSWIM3 RFLNA
BEST3 RDH12 NRG4 RTN4RL1 HORMAD2 GPBAR1 LINC01010 CFAP418 TTLL8 RPSAP52 PDILT DLEU7 PCSK9 ST6GALNAC3 HNF1A-AS1 C17orf58 KIF9-AS1 PPIL6 ZNF775 FFAR4 GOLGA6A EYS SLCO4C1 CERKL SUMO4
PCARE CFAP77 LINC02694 LINC01344 IL17REL LINC01122 LINC02245 CLMB MIR146A MIR29A PIM3 MIR4435-2HG ZBED3-AS1 PRCD ZGLP1 SUMO2P17 HMGA2-AS1 AHI1-DT LMCD1-AS1 ENPP7P10 OSER1-DT PROX1-AS1 UBE2E2-DT LINC01426 LINC00844
ADAMTS9-AS2 PRC1-AS1 ARPIN-AP3S2 MIR5094 SCAANT1 HNF4A-AS1 LINC00824 LINC02010 PKN2-AS1 C5orf67 TSBP1-AS1 LINC01339 PABPC4-AS1 ETS1-AS1 HORMAD2-AS1 LOC102723407 LINC02576 CCND2-AS1 LINC02841 LINC02484 LINC02030 LINC01611

Score below 0.1, mostly text-mined (2175):
BMAL1, BCHE, CRK, CTLA4, DMD, GYS1, IGFBP1, IGFBP3, LDLR, LIPE, POMC, PON2, PTEN, RENBP, CCL5, USF1, AIMP2, GRAP2, NOS1AP, AHSA1, RNF19A, RBM45, GSTK1, APOA2, AQP7,
CYP2C19, CYP3A4, DIO2, F3, GC, GGT1, HMGB1, FOXA2, HSPA5, LGALS3, MET, MME, MPO, CAPN10, NIDDM2, PCK2, SELENOP, SST, STAT3, LPIN1, SLC17A5, STAP2, SLCO6A1, GPR151, GPRC6A,
OR10A4, LINC01672, ACR, ALDH2, ARNT, CAV1, CD14, CHI3L1, CYP2B6, FGF2, MSTN, GLO1, HSPA1A, HSPA1B, HSPA4, ISL1, NR3C2, NRF1, P2RX7, POLA1, SNCA, TLR2, FZD4, APOL1, ABCG1,
ELMO1, SIRT3, LPAR3, MLXIPL, SIRT6, ARID4B, BCL11A, HAMP, LGR6, SLC2A11, MRGPRX3, MRGPRX4, OXER1, ZBTB7C, FNDC5, MRGPRX1, MIR155, MIR21, VN1R17P, GPR166P, GGTLC5P, GGTLC3, GGT2P, GGTLC4P, NAT2,
ACACB, ADM, APOA4, STS, CD44, CD68, CRY2, DDIT3, ATN1, EPO, FGF1, FXN, GAS6, GLUL, HGF, HLA-DQA1, IARS1, IL15, KNG1, LBP, MEFV, MTTP, PLA2G2A, PLIN1, PSEN1,
ROCK1, SAT1, SFRP5, SGK1, SLC22A2, SOD3, VIM, VIP, CNBP, CCN4, CD163, MFN2, NR1H4, OGA, HAVCR1, FETUB, IL22, TMBIM4, SELENOS, CISD1, GGTLC1, MIR27B, MIR29B1, MIR29B2, LOC102724197,
ACP1, PARP1, GRK2, AZU1, BCL2A1, BMP4, BRCA2, BTC, CASP1, CCK, CMKLR1, CPE, ELANE, EPHB2, FABP1, FANCD2, PTK2B, FGB, FOXC2, FN1, GHSR, HDLBP, HSPG2, IGFBP2, IL2,
IL2RA, IL5, IL6R, INSRR, KCNJ4, KRT16, FADS1, MBL2, MT1A, MT2A, MYH9, NCAM1, NGF, NHS, PGC, PKD1, PRL, PTX3, ROS1, SORT1, SOAT1, SULT1E1, TPD52, HIRA, XBP1,
SLBP, PLA2G7, PDHX, SOCS1, DGAT1, NR1I2, XPR1, LIPG, FADS2, MAP4K4, ARHGEF11, TBC1D4, STAM2, UTS2, SIRT2, DKK1, PADI4, SH2B1, IL37, ANGPTL3, PYCARD, TRPM5, HEBP1, SLC47A1, CHDH,
HHIP, LPAL2, IL33, DPPA3, MIR122, MIR34A, MTCO2P12, ACACA, ALOX12, AMY2A, ANGPT1, CACNA1E, RUNX2, CD40LG, CDK4, CISH, CLU, CLPS, COMT, CREB1, CYP2D6, ENO1, ERBB2, FKBP5, GAPDH,
GEM, GPD1, GPX3, RAPGEF1, GRN, NRG1, IL13, CXCL10, ISG20, KDR, KIR3DL1, LRP5, MUSK, NPC1, OLR1, PCNA, PDE3B, PDK4, POU2F1, PRKCA, PSMA6, PVT1, RAPSN, RPL29, S100A9,
CCL16, CXCL12, SPARC, ST13, STK11, STX1A, TFRC, TIMP3, TRAF6, XRCC1, SLC39A7, NR0B2, LGR5, TNFSF14, SNAP23, HDAC3, SQSTM1, BCAR1, HDAC9, KEAP1, ABCB6, NR1H3, AKR1A1, TOMM40, DDAH2,
RNU1-1, FLVCR1, TAS2R13, FOXP3, DACT1, MARCHF1, SLC2A9, GAS5, TNMD, STRA6, P2RY12, METRN, PTGES2, FLAD1, SPX, SORCS1, LRG1, IFNL3, C1QTNF9, GPR142, ENHO, C1QL3, MIR143, MIR17, MIR223,
CCR2, ACHE, ADCY3, ALOX5, AMD1, AMD1P2, ANXA1, APOD, APOH, KLK3, ARSA, B2M, BMP2, BMP7, DST, BTF3P11, CACNA1D, CAPN1, CASQ1, CD33, SCARB1, ENTPD1, CDK9, CEACAM5, CHGA,
CMA1, COPA, CYP2C18, CYP2J2, TIMM8A, DRD2, EGR1, ELAVL2, ENSA, ERBB4, ESR2, F2, F2R, F5, FAAH, FCGR3A, FCGR3B, FGFR1, FOXO3, G6PD, GFAP, UTS2R, GRB10, GTF2H1, HCCS,
NR4A1, PRMT1, HSPA2, IGF2R, IRAK1, ITGA2, ITGA2B, ITGAM, JAK1, JAK2, KCNJ1, KCNJ9, KCNJ15, KCNMA1, LAD1, LOX, LRP1, LRP2, MC3R, MMP8, RNR2, MUTYH, NNMT, NPPA, NTS,
OGN, OPA1, OSM, P2RX3, PBX1, PGR, ABCB1, SERPINA1, PLTP, PPIA, PRKG1, PROS1, PRTN3, PTPN2, RAD1, RAC1, BRD2, RPS6KB1, RRAD, RXRA, S100A8, SELL, SFTPD, SLC6A4, STAT5A,
ADAM17, TCF4, TEK, TERF1, TFAM, TGFBI, TGM2, TM7SF2, TTR, NR1H2, VEGFC, TRPV1, CXCR4, PLA2G6, PLA2G10, TNFSF11, PDE5A, TNFSF10, IL18R1, KLF4, PPIG, NTN1, LITAF, H6PD, BMS1,
EBI3, SPRY2, TUBB4B, NOD1, KHDRBS1, HPSE, STK38, ERP44, NBEAL2, PHLPP1, SIRT5, SIRT4, ANGPTL2, DDAH1, SMUG1, NUP62, BACE2, POU2F3, FBXO8, FOXD3, INTU, C5AR2, SGSM3, NPC1L1, PSAT1,
TFB1M, DCTN4, TNFRSF12A, ISYNA1, TLR9, VPS13C, HEMGN, IMPACT, PARL, CPAP, CCNL1, PNPLA2, JPH3, ALX4, CIDEC, PRDM16, ABCG5, FBRS, WNK1, GGCT, ELOVL6, FSD1, PPP1R3B, DHX40, STEAP4,
SP6, COL18A1, WNT5B, FSD1L, UCN3, C1QTNF1, C1QTNF5, CILP2, KLB, CREBRF, PHOSPHO1, TMPRSS6, TMEM154, CERS6, METRNL, MCIDAS, LINC01194, MIR145, MIR152, MIR182, MIR30D, PLF, MBOAT4, RN7SL263P, SERPINA3,
ACAT1, ACLY, PLIN2, ADH1B, ADORA1, AFM, AFP, APLNR, ALOX5AP, ALOX15, ANGPT2, ANXA6, AOC2, AQP9, ATP5PF, AZGP1, BCR, BID, BSG, KLF5, SERPING1, SLC25A20, CALR, CAMP, CAPN2,
CAPN3, CAV3, CD5L, CDC42, CDK2, CDKN1A, CDKN1B, CDKN1C, CEBPB, CEL, CES1, CHIT1, CHRM3, COL9A3, COMP, COX4I1, COX8A, CP, CPB2, CPT2, CRYZ, CSF2, CTSD, CX3CR1, CYBB,
CYP1A1, CYP2C8, CYP3A5, CYP11B2, CYP17A1, DAPK3, DHCR7, NQO1, SARDH, DNASE1, ARID3A, RCAN1, DYRK1A, EGF, CELA1, EP300, EPHX2, EPOR, ESRRA, FABP6, FAT1, FBN2, FCGR2B, GPC5, FGL1,
FHL1, FKBP4, FLT1, GAST, GATA6, GFER, GFPT1, GHR, CBLIF, GLA, GPR39, FFAR2, GPS2, GSN, GSR, CFH, HLA-DMA, ONECUT1, HTN1, HTR2A, IGFALS, IKBKB, IL1R1, IL6ST, IL12B,
ITGAX, KCNJ6, KISS1, KLK1, KRT18, LDHA, LECT2, LGALS1, LIF, LMX1A, SMAD7, MAPT, MBP, MDM2, MEF2A, MMP7, MMP12, MMP13, MMP14, MRC1, MT1E, MT1X, MTHFD1, NF2, NFKBIA,
GNE, NOTCH1, NPHS1, OCA2, OPRM1, P2RX1, P2RX4, P2RX5, P2RY1, P2RY2, PAK1, PCBD1, PCYT1A, PDCD1, PEG3, PFKM, PGF, PHB1, SLC25A3, PIK3C2G, PKLR, PKNOX1, PLA2G1B, PLAG1, PLAGL1,
PLCG1, PLD1, PLK1, PLXNA2, POR, PTPA, SRGN, PRKAB2, PRKAR1A, PRKCD, PTPN9, PTPRN, PVALB, RORC, RRAS, RXRG, S100B, TSPAN31, MSMO1, SRL, CXCL5, SDC1, SDC2, SLAMF1, SLC2A5,
SLC6A2, SLC16A1, SNRNP70, SORD, SOX4, SPINK1, SREBF2, SSTR5, STAT4, STAT5B, STX4, TAPBP, TERC, TERT, TF, THBS1, KLF10, TKT, TLE1, TLR3, CRISP2, TRH, TTN, TXN, UCHL1,
UGT2B15, VIPR1, VLDLR, VTN, WNT5A, SLC30A1, ST8SIA4, GHS, NR4A3, KMT2D, OGT, FCN3, KLF7, SUCLA2, SOCS2, TSC22D1, PER2, SPHK1, HSPB3, P2RX6, IL32, NPEPPS, GFPT2, NR1I3, ABCC5,
PTPRU, LRPPRC, CELA3A, ATP6AP2, GDF11, SEMA3A, FST, CIB1, ATG7, SORBS1, TXNRD2, SLCO1B1, PDLIM5, IVNS1ABP, POSTN, LILRB1, ADAM28, SLC27A4, NISCH, DUSP12, PDAP1, VASH1, KLRK1, P2RX2, GGA3,
TBC1D1, ICOSLG, ARHGEF12, LARS2, CD2AP, GCA, TXN2, GORASP2, APPL1, SLC39A1, SPINK4, DESI1, DLL1, ICOS, RMC1, KCNIP1, DUOX2, IL20, GAL, METTL9, NT5C3A, BFAR, IL23A, HDAC7, ATP6V1H,
GPRC5B, DUOX1, FAM3B, NANS, TERF2IP, TRPM7, TMEM132A, CEP55, QRSL1, RNLS, MEG3, SLC30A6, ATF7IP, CNDP2, DOK5, SULF2, MEPE, CHPT1, ABHD6, ARID1B, KLHL42, SEMA6A, PREX1, MAGEE1, NCOA5,
ZNF410, ARHGAP22, FAM3A, NOD2, XYLT2, ABCG8, AGXT2, PINK1, SLC52A2, ANKRD55, ACAD10, SESN2, CRISPLD2, ANGPTL6, ARID5B, SPZ1, SFXN1, PRRT2, C1QTNF3, CYP2R1, FITM2, GNPDA2, TAAR1, TRPM6, R3HDML,
PWAR1, ERFE, SLC35G1, PRSS55, KIF6, FRMD3, COPD, NPAS4, C1QTNF12, CIMT, MIR107, MIR130A, MIR199A1, MIR199A2, MIR20A, MIR29C, MIR30C1, MIR30C2, MIR320A, MIR33A, MIR34C, DNAJB3P, DEFB103A, TRIM72, MIR20B,
MIR495, MIR486-1, HOTAIR, FOXO6, AAA1, MICA, KLRC4-KLRK1, P2RX5-TAX1BP3, ERVK-18, LINC-ROR, PGR-AS1, LARP1BP2, RNU6-392P, AAVS1, ACAA1, ACTB, ACTG1, ACTG2, ACVR2B, ADCYAP1, ADD1, ADH1C, ADORA2B, ADORA3, AIC,
AIF1, ALAS1, ALCAM, ALDH3B1, ALPL, ALPP, AMH, AMPD1, BIN1, AMY1A, AMY1B, AMY1C, ANK2, ANXA5, APCS, BIRC2, BIRC3, APOC2, APOC4, FASLG, AQP2, AQP5, RHOA, RND3, ARR3,
ARSL, SERPINC1, ATHS, ATIC, ATP12A, ATP2B1, ATP4A, ATP5MC1, ATP7A, ATP5PO, AVPR2, BCAT1, HCN2, OPN1SW, BCS1L, CFB, BGN, BLK, BLVRA, BMI1, BMP6, BNIP3, BPI, BRCA1, TSPO,
C4A, C4B, CAPN5, C5, VPS51, CA2, CA5A, CACNA1C, CACNB3, CALCR, CAMK2A, CAV2, RUNX1, RUNX3, CBR1, CBR3, CCKBR, CCND3, CD247, CD4, CD86, CD34, ENTPD3, CD48, CDH2,
CDH13, CDK6, CDKN3, CDX2, CEBPA, CECR, CENPA, CTSC, CFTR, CGA, CGB3, CEACAM3, CEACAM7, CHM, CHN2, CHRNA4, CHRNB4, CIDEA, CKB, CKM, AP3S1, CLCN2, CLCN3, CLCN5, CLK2,
CCR1, CMM, CNR2, CNTF, COL1A1, COL2A1, COL4A2, COL4A5, COL6A3, COL8A1, COL9A1, COL9A2, COL17A1, CORT, MAP3K8, COX5B, COX7A1, COX10, CPT1B, CRABP2, CREBBP, CREM, CRMP1, CS, CSF3,
CSHL1, CST2, CTAA1, CTRL, CTSH, CTSL, CUX1, CXADR, CYB5A, CYP1B1, CYP2A6, CYP7A1, CYP8B1, CYP27A1, CYP27B1, BRINP1, DBH, DBI, DCN, AKR1C2, DDT, DDX3X, DEFA1, DEFA3, DEFB4A,
DES, CFD, DIAPH2, SEPTIN1, DLD, DMBT1, DMP1, DNTT, DPT, DPYD, DPYS, DRD3, DUSP6, E2F1, EBM, TYMP, LPAR1, EFNB2, EFNB3, CELSR2, EGR2, EGR3, EIF4A2, EIF4EBP1, EIF4G1,
ELAVL1, ELK3, MARK2, ENO2, EPHA4, EPHB1, EPHX1, ERBB3, ERG, FBL, ESRRB, ESRRG, ETFA, ETV3, EVC, EXT1, F2RL1, F2RL2, FABP3, FABP5, FAP, FASN, FBP1, FCGRT, FCP1,
FDXR, GPC4, FGF11, FGFR4, FHIT, FLII, FLNA, FMO3, FOLH1, FOLR1, FOLR2, FOS, NR5A1, FUT2, FUT6, GABPB1, GABRG2, GALNT2, GAP43, GATA3, GATA4, GBP2, GCH1, OPN1MW, GDF1,
GDF2, GDNF, GH2, GJA4, GJA8, GK, GLB1, GCLC, GLS, GLRX, GNAO1, GOLGB1, SFN, GPI, GPM6A, CMKLR2, CXCR3, GPR21, GPER1, GPR35, FFAR3, GRB2, GSTA1, GSTA4, GTF3A,
GYG1, GZMB, HSD17B10, HADHA, HADH, HARS1, HAS3, HBA2, HCRT, CFHR2, HLA-A, HLA-DMB, HLA-DOA, HLA-DPB1, HLA-DQA2, HLA-DQB2, HLA-DRA, HLF, HMBS, FOXA3, HNRNPA1, HNRNPF, HNRNPK, HOXA5, HRAS,
HRC, HES1, HSD11B2, HSPA9, HSPB1, HSPB2, HSP90AA1, HSPD1, HTC2, HTR2B, HTR4, ICAM3, IFNA1, IFNA13, IGFBP4, IGFBP5, IGH, IK, IL3, IL4R, IL7, CXCR1, IL12A, IL15RA, IL16,
TNFRSF9, ILK, IMPA1, INSIG1, ITGB2, KCNB1, KCNC4, KCND3, KCNJ3, KCNJ10, KCNK3, KCNN2, KCNN3, KEL, KIR2DS1, KIR3DL2, KPNA1, KRT7, KRT19, KRT31, L1CAM, LAMB3, LAMP1, LAMC2, LAMP2,
STMN1, LCN1, LIPA, FADS3, LOXL2, LPP, LRP6, CYP4F3, LTBR, LTF, LY9, LY75, SH2D1A, LYZ, MXD1, SMAD1, SMAD2, SMAD3, MAFD2, MAN1A1, MAN2A1, MAOA, MAS1, MAX, MB,
MC5R, SMCP, ADAM11, ME1, MEF2C, MAP3K5, MFAP2, MGAT2, MGP, MGST3, KMT2A, ALDH6A1, MPI, MSH2, MSH5, MST1, MSX2, MT1B, MT1F, MT1G, MT1H, MT1JP, MT1M, MT1L, MT-ATP8,
NR4A2, MTRR, MUC1, MYD88, MYF5, MYH6, MYL2, MYLK, MYO5A, NAGLU, NDUFS4, NEFL, NFATC1, NFYA, NFYB, NFYC, NGFR, NME1, CCN3, NPM1, NPR1, NPR2, NPR3, NPY2R, SLC11A2,
YBX1, NTRK1, NUCB1, OAS3, OMG, P4HB, PAEP, PRDX1, SERPINB2, PAPPA, PAWR, PCDH8, SERPINA5, PCOLCE, PDB1, PDC, PDE4D, PDGFB, PDGFRB, PDHB, PDK2, PECAM1, PER1, PFDN2, PFKFB2,
PFKFB3, PGM1, SERPINB6, SERPINE2, PIK3C2A, PIK3C3, PIN1, PKM, PLA2G4A, PLEK, SERPINF2, PMAIP1, PML, PMM2, PNLIP, SEPTIN5, PODXL, POU2F2, POU3F1, PPP1R2, PRKD1, MAPK7, EIF2AK2, DNAJC3, TMPRSS15,
PSG2, PSMA7, PSMB6, PSMD2, PSMD3, PTAFR, PTBP1, PTGER3, PTMA, PTMAP4, PTPN4, PTPN6, PTPN11, PTPRB, PTPRC, PTPRF, PTPRS, PYGB, RAB4A, RAB5B, RAB27A, RAG1, RANGAP1, RARB, RCN2,
REL, REG1B, REV3L, RIT2, RNH1, RORB, RPE, RPN2, RPS6KA2, RPS6KA3, RPS19, CLIP1, RTN1, RYR2, S100A4, S100A12, SAA1, SAA2, SCN2A, SCN7A, SCN8A, SCO1, CCL3, CCL4, CCL7,
CCL8, CCL11, CCL20, CCL22, XCL1, CX3CL1, SDHA, SELPLG, SRSF5, SHC1, SIX3, SKIL, SKP2, SLC1A5, SLC1A7, SLC2A3, SLC5A5, SLC6A8, SLC8A1, SLC9A3, SLC10A2, SLC18A2, SLCO1A2, SLPI, SMPD1,
SIGLEC1, SORL1, SOX2, SOX5, SPG7, SPRR2A, SRD5A2, SRI, SSTR2, STC1, STIM1, STX5, STXBP3, SYT1, SYT4, TAC1, TAC3, TACR3, TADA2A, TAF1, TAL1, TCP1, PRDX2, TEP1, TERF2,
TFAP2A, TFPI, TGFA, TGFB2, THBS2, THBS4, TIAM1, TIMP2, TJP1, TLE3, TLL1, TLR1, TLR5, NR2E1, TNFAIP3, TOP1, TOP2A, TPM1, TPM4, TPO, NR2C2, HSP90B1, TRAF3, TRPM2, TST,
TNFRSF4, TXNRD1, TYK2, TYROBP, UBE2B, SCGB1A1, UGCG, UGT1A, UPK2, UTRN, VDAC1, VEGFB, VPREB1, WARS1, NSD2, XBP1P1, XDH, YY1, YWHAG, SF1, ZFP36, ZNF236, SLMAP, MANF, PRRC2A,
LAP, TFEB, HBFQTL2, MAFK, ECB2, FOSL1, AAAS, SLC14A2, ZNF239, PICALM, BRAP, DYRK3, DOC2B, IRS4, DGKZ, CST7, API5, PIAS1, DENR, KHSRP, JRK, HSD17B6, VAMP8, VAMP4, PAGE1,
TNFRSF25, MBTPS1, ADAM19, TNFSF12, TNFRSF14, RAB11A, RIPK2, SIGLEC5, TNFRSF18, DLK1, TNFRSF11A, GALR2, BANF1, TMEM11, PER3, FUBP1, ZPR1, EIF2B5, TRPA1, NOL3, KALRN, F2RL3, TAF1C, CCRL2, RPL14,
PAPSS2, USP14, USP2, MTMR7, HGS, PCSK7, HTR3B, ZBED1, SLC16A7, SLC33A1, HACD1, LARGE1, MSC, ITGB1BP1, PIWIL1, ADGRG1, TGFBRAP1, TMPRSS11D, PEX16, TJP2, NCR1, ITM2B, AIM2, EIF2AK3, HOMER1,
FHL5, CHST3, AKAP6, ATG5, ADAMTS2, GAL3ST1, STXBP5L, CXCL14, GDF3, SOX13, KIF20B, WTAP, NCOR1, NCOR2, LPIN2, EIF5B, AQR, ECE2, SART3, HDAC4, TOX, IP6K1, HEPH, SGSM2, RNF10,
MAFB, EXOG, THRAP3, KCNE2, SCO2, AKT3, PREB, HIPK3, RBM6, TSHZ1, MPHOSPH10, NUTF2, TRIM13, FLOT1, OLIG2, ZMPSTE24, FSTL3, SIGMAR1, TCIRG1, WARS2, KLF2, CITED2, DLC1, ATP8A1, PEMT,
NSA2, SPON2, SPON1, RBM14, LYPLA1, IFI30, FAM3C, TIMM44, CAP1, UNC13B, CARM1, HYOU1, PROCR, AGPAT1, SPTLC1, SLC35A1, SLC19A2, OLFM4, NPC2, USP16, IGF2BP1, IGF2BP3, CTCF, CD226, EBP,
CAPN9, SLC17A3, STARD10, WASF3, CPLX1, PPP1R13L, CCL27, CYP46A1, CD300C, NMU, FGL2, MALT1, EHD1, METAP2, LIAS, ESM1, ADAMTS13, BTN2A1, PTPRT, TREH, MAP4K5, CHEK2, AKAP13, PTGDR2, SLCO2B1,
MGAT4A, ACOT7, COG2, MLXIP, CARD8, SBNO2, SACM1L, RAB18, NT5C2, FAIM2, KDM1A, CAND2, TBC1D9, SYT11, FBXO28, SIK2, ARC, COBL, TTC28, SYNE1, PSD3, CRTC1, DICER1, NCS1, ZFPM2,
MLYCD, TRS-AGA2-3, NPTXR, TRAM1, BRD4, PES1, SEC14L2, FAM215A, DAPK2, ZMYND8, BACE1, LY96, PANX1, SLC39A6, TAFA5, KLK5, ARIH1, MGAT4C, PART1, TKFC, TENM4, ATRNL1, KIFBP, PITPNC1, KLHL3,
MYCBP, HSPB8, NUPR1, CNNM1, PCOLCE2, BSCL2, GREM1, ACAD8, SIGLEC7, DKK4, DISC1, IL17B, SERP1, SIT1, SESN1, DHDH, PDLIM3, EIF3K, MCAT, PCLO, SLCO1B3, IGHD1-14, TRBV7-8, REM1, SLC27A6,
RGCC, MCTS1, DBNL, KLF15, TBK1, MYLIP, CTNNA3, CD274, HOOK2, GPR132, PADI1, RHOD, SLC39A3, SLC2A8, ERO1A, TBX21, SLC40A1, G0S2, MBL3P, SLC35B3, IRAK4, HSPA14, IPO11, GP6, IGF2-AS,
DNAJC27, TLR7, BPIFA1, WAC, CSAD, HACD3, LARS1, SCLY, RAB14, CYRIB, NBAS, LSR, RASD1, WWOX, ADA2, IL17D, SHC3, HDL3, FXYD5, ERRFI1, TREM2, SLC38A2, NLGN3, ZFAND6, EXOSC4,
ROBO4, UGT1A10, UGT1A8, UGT1A7, UGT1A5, UGT1A9, UGT1A4, UGT1A3, SLC6A20, FBLIM1, TET2, TRPM4, BNC2, CASZ1, MOCOS, SLC52A1, ENOX1, APPL2, NAT10, NEIL3, RHOT1, LARP6, LIN7C, LGR4, CAMK2N1,
SAGE1, SOX6, RNPC3, VPS35, ENAH, UGGT2, USE1, DEFB103B, ZC4H2, DMAP1, NDUFA12, SLC50A1, MYDGF, ALG1, METTL3, CCL28, MMP26, ASAH2, SUCNR1, SPHK2, CELF4, SMARCAD1, CA10, BMAL2, SLC12A9,
HYMAI, CPA6, KMT5AP1, GOPC, PELI1, SLC39A10, ATP10A, GJD2, MRS2, PLEKHG5, KIDINS220, XPO5, CFAP97, USP36, TSHZ3, CHD8, USP37, MIER1, SPTBN4, MARK4, CCAR2, NEUROD4, CXCL16, UBL5, SLC25A19,
EXOC4, BACH2, ELOVL5, NIF3L1, IGAN1, PROK2, UBE2O, SLC17A9, DMRTA1, FN3K, NSD1, NFKBIZ, GMCL1, GMCL2, DCLRE1C, GORASP1, PDIA2, WDR13, FNDC4, GNPNAT1, RFX7, SLC30A5, ACD, GATM, WNK4,
BRD9, GRAMD2B, DUSP26, VKORC1, KCTD15, LY6G6E, MBOAT7, IRX3, MUL1, TIPE2, NEIL1, NLRX1, LIN28A, BBS10, PRR5L, ADM2, STN1, ASRGL1, MOGAT2, ALPK1, COASY, TSEN2, TAS1R2, SETD7, COLEC12,
MOB2, NIPA2, TLR10, MED25, MFRP, INHBE, TAS1R3, SETDB2, GPR61, MIXL1, IMMP2L, HORMAD1, SLC41A2, KAT8, PPP1R1B, PHF6, CHLSN, ZBED3, L3MBTL3, ZGPAT, ZNF469, GLYR1, SLC67A2, PTPN5, ORAI1,
UBASH3B, IGSF21, ABCC11, KRT90P, SLC22A16, GALP, WNT3A, UCN2, EXOC3L2, TRIM47, TIMD4, DSEL, GORAB, PRDM6, TRMT10A, CGB5, CGB8, OPN4, BIRC8, SLC46A1, TXNRD3, AD7, TIRAP, OSBPL8, SLC22A12,
OLIG1, TADA1, THEM4, DCD, GGTA2P, SPIC, TPPP2, MSI2, TCHHL1, LYPLAL1, TPRG1L, KLHDC7A, CIMAP3, ACVR1C, FAM3D, MTPN, LRGUK, GPAT4, HT, ROMO1, MT1P3, FGFBP3, SESN3, PIWIL4, OR2AG1,
GSC, BEAN1, CD300LG, PTPRVP, SLC30A7, IL23R, FAM78B, PDIK1L, CLDN19, SIK1, UPP2, PPM1K, SLC2A12, CBLL2, DQX1, SGMS2, NLRP6, ARID2, MLKL, TET3, CENPX, NRK, MED19, FOLH1B, UNC5B,
SKA1, MARCHF8, JMJD1C, SLC39A12, RFX6, SLC29A4, SPESP1, IL27, HCG27, CADM2, ANGPTL5, AKNAD1, SLC41A1, CASC2, ANKK1, PTF1A, WDR72, NEGR1, SGMS1, TAS2R12P, HS6ST3, RNU12, AQP11, H19, MUC19,
LINC00523, PGP, HCCAT5, CISD3, KCTD1, MIF-AS1, TTC28-AS1, SLC9C1, CYP4V2, LY86-AS1, BPIFA4P, MMAB, GPIHBP1, HCAR2, BRINP3, ZFP69, HSD17B13, ACTBL2, PWAR4, LINC01193, ZACN, SLC27A1, LINC-PINT, MALAT1, CHKB-CPT1B,
LEKR1, SAMD12, TOMM5, MIR106B, MIR125A, MIR128-1, MIR132, MIR147A, MIR154, MIR15A, MIR15B, MIR18A, MIR187, MIR200B, MIR206, MIR210, MIR217, MIR219A1, MIR22, MIR23A, MIR23B, MIR26B, MIR296, MIR30E, MIR31,
MIR95, MIR99A, TNFSF12-TNFSF13, EIF2AK4, RNASEK, PLIN5, POTEKP, PGBP, MIR378A, MIR382, MIR424, HNP1, MIR323B, MIR146B, MIR202, MIR496, MIR499A, NPS, POTEM, ECSCR, POU5F1P3, MT1IP, CHCHD2P9, POU5F1P4, CXADRP1,
NCF1, WASH6P, MIR590, MIR593, MIR657, MIR661, MUC5B, OPN1MW2, CDK11A, OCTN3, MIR708, C20orf181, MICC, HMGA1P8, DIP, WASHC1, LINC00994, GNG12-AS1, DEFB4B, C4B_2, BOP, MIR1910, ALL2, MIR3188, MIR3939,
MIR3666, VIM-AS1, LY75-CD302, RBM14-RBM4, RPS10-NUDT3, COMMD3-BMI1, MIR4756, MIR4463, PLUT, OPN1MW3, THRIL, LOC102723971, LOC102723996, LOC102724560, SALRNA1, TEMPS, PERCC1, CERNA3, LRP1-AS, CST12P, SIRT1-AS, MCS+9.7, LOC107832851, LOC110806263, LINC02605

UMLS: C0011860
